GO term: ribonuclease III activity
Species: Drosophila melanogaster
Database: Gene Ontology annotations
Description: Catalysis of the endonucleolytic cleavage of RNA with 5'-phosphomonoesters and 3'-OH termini; makes two staggered cuts in both strands of dsRNA, leaving a 3' overhang of 2 nt.
Identifier: GO:0004525
Parent terms: is a RNA endonuclease activity producing 5'-phosphomonoesters, hydrolytic mechanism; is a double-stranded RNA-specific ribonuclease activity
Aspect: molecular function
Evidence codes: EXP inferred from experiment; IBA biological aspect of ancestor; IDA direct assay; IEA electronic annotation; IMP mutant phenotype; ISS sequence or structural similarity

Genes annotated directly (3):
- Dcr-1 (Dicer-1): enables, IDA PMID:11201747; EXP PMID:15066283; EXP PMID:15918769; EXP PMID:17666393; 3 more
- Dcr-2 (Dicer-2): enables, EXP PMID:15066283; IDA PMID:17662944; IMP PMID:18454937; EXP PMID:21419681; 10 more
- drosha (drosha): enables, IEA; IBA

Shown not to apply (1):
- mRpL44 (mitochondrial ribosomal protein L44): enables, ISS
